PMC10061293-MOL2-17-598-s001.docx-1-ACVR2A ACVR2A
Homo sapiens, Enrichr library Rummagene kinases

Study: PMC10061293
Set type: gene sets mined from supplementary tables of open-access papers
Resource: https://rummagene.com/

Genes (19):
AFF3, AKT1, ALK, AMER1, APC, AR, ARID1A, ARID1B, ARID2, ATM, ATR, AXIN1, BCOR, BRAF, BRCA1, BRCA2, CAMTA1, CASP8, CDH1
